# Metagonimiasis

Organism: Homo sapiens
Source: Enrichr library Rare Diseases AutoRIF ARCHS4 Predictions
Set type: genes associated with a disease
Resource: https://amp.pharm.mssm.edu/geneshot/

Genes (200):
ABCD1, ACOD1, ACP2, ACP5, ACSL1, ADORA2A, AMPD3, AP5B1, ARAP1, ARHGAP31, ARHGEF11, ATF5, BCL3, C1QA, C1QC, C3AR1, CAPG, CAPZB, CCL3L3, CCR1, CCR5, CCRL2, CD14, CD163, CD274,
CD4, CD40, CD68, CEBPB, CH507-9B2.1, CHMP4B, CLCF1, CREG1, CSF1R, CTSB, CTSD, CTSH, CTSL, CTSZ, CXCL16, CXCL3, CYBA, CYP27A1, DHX58, DRAM1, DUSP5, EHD1, ELF4, ELL, EMILIN2,
EPOP, FCGRT, FLVCR2, FOLR2, FOSL2, FTH1, FTL, FURIN, GAA, GBP2, GM2A, GNAI2, GPR132, GPR84, GRAMD1A, GRINA, GRN, HCK, HELZ2, HEXB, HLA-A, ICAM1, IER3, IFI30, IFNGR2,
IL10RA, IL13RA1, IL15RA, IL1B, IL1RN, IL27, INSIG1, IRAK2, IRF5, ISY1-RAB43, KCNN4, LACTB, LAMP1, LAP3, LAPTM5, LGALS9, LGMN, LHFPL2, LILRB1, LILRB2, LILRB4, LILRB5, LITAF, MAN2B1, MAP2K3,
MAPKAPK2, METRNL, MGAT1, MMP19, MMP9, MOB3C, MSC, MVP, MYO9B, NCF2, NECTIN2, NFKB1, NFKB2, NFKBIE, NINJ1, NIPAL4, NPC2, NPL, NR1H3, NUCB1, OASL, OGFR, OSCAR, OSGIN1, PARP12,
PFKFB3, PI4K2B, PIK3AP1, PIK3R5, PILRA, PIM3, PLAUR, PLEKHM2, PLEKHO1, PLEKHO2, PML, PPIF, PPP1R18, PRKCD, PSAP, PTPN1, RAB20, RAB35, RAB5C, RAB7B, RAPGEF1, RELB, RHOG, RIPK1, RNASE1,
RNF19B, SBNO2, SDF4, SIGLEC1, SIGLEC9, SIRPA, SLAMF1, SLAMF7, SLC15A3, SLC2A6, SLC43A2, SLC43A3, SOCS1, SOCS3, SOD2, SPHK1, SPI1, SPSB1, SQOR, SRC, STAB1, STK40, STX11, TAP1, TCIRG1,
TICAM1, TLR2, TMBIM1, TMEM127, TNF, TNFAIP2, TNFRSF14, TNFRSF1B, TNFSF9, TNIP1, TOM1, TRAF1, TRIM25, TRIP10, TYMP, TYROBP, UNC93B1, USP12, VASP, VSIG4, WDR1, XXBAC-BPG116M5.17, ZC3H12A, ZDHHC5, ZNFX1
